Pleural Diseases
Homo sapiens, Comparative Toxicogenomics Database

Identifier: MESH:D010995

Marker or mechanism genes (10):
- CARD8 (caspase recruitment domain family member 8): PMID 24142982
- CCL2 (C-C motif chemokine ligand 2): PMID 10923243
- CXCR3 (C-X-C motif chemokine receptor 3): PMID 21357438
- IFNG (interferon gamma): PMID 21357438
- IL4 (interleukin 4): PMID 21357438
- IL6 (interleukin 6): PMID 21357438
- MSLN (mesothelin): PMID 23277285
- TGFB1 (transforming growth factor beta 1): PMID 24142982
- TIMP2 (TIMP metallopeptidase inhibitor 2): PMID 24142982
- TNC (tenascin C): PMID 10950882
